# acylglycerol kinase activity

Organism: Danio rerio
Source: Gene Ontology annotations
Aspect: molecular function
Evidence codes: IBA biological aspect of ancestor; IEA electronic annotation; ISS sequence or structural similarity

Catalysis of the reaction: ATP + acylglycerol = ADP + acyl-sn-glycerol 3-phosphate.

Genes annotated directly (1):
- agk (acylglycerol kinase): enables, IEA; ISS; IBA

Identifier: GO:0047620
Parent terms: is a kinase activity; is a phosphotransferase activity, alcohol group as acceptor
